Organism: Homo sapiens
Source: Harmonizome dataset DISEASES Text-mining Gene-Disease Association Evidence Scores
Set type: disease
Association: gene-disease associations from automated text-mining of biomedical literature
Measurement: association by text-mining

Genes (1642):
TNFRSF1B, TNF, CRP, IL1B, ACAN, MRAP, MMP3, MMP13, IL1RN, PHB2, CD4, IL6, COMP, MMP1, PTGS2, ADAMTS5, BCKDHA, CD79A, ADAMTS4, PADI4, PTPN22, IL17A, IL1A, ADAMTS3, COL2A1,
TNFRSF11B, PRTN3, TIMP1, HLA-C, HLA-DRB1, TGFB1, IL6R, TNFRSF1A, TNFSF11, ALPL, BGLAP, IL10, ALB, ALPG, ALPP, MMP9, HSPD1, CCL2, FOXP3, CTSK, IL2, TAC1, ICAM1, MEFV, FN1,
CTLA4, TNFSF13B, HLA-A, HLA-DRB4, GDF5, ACP3, SAA1, CD68, MMP2, STAT4, B2M, ERAP1, TLR4, PRG4, LYZ, TRAF1, POMC, IL4, SOX9, HLA-DRB5, SLC2A9, TLR2, IGF1, HGD, JUN,
ASPN, IL18, NFATC1, CD80, NLRP3, HLA-B, CHI3L1, BMP2, CXCL8, VCAM1, CALCA, FTH1, CSF2, FTL, TNFAIP3, NFKBIA, MIF, MAPK14, ANKH, PTGS1, MPO, CCL3, CD44, MATN3, IL2RA,
CMC1, SELE, PLA2G1B, CCR5, COL10A1, SYK, PTGES, GPI, HPRT1, SOD2, HMGB1, NPS, F8, SAA2, CD69, TRIM47, HLA-DQB3, FMOD, CD40, NOTCH1, FOS, STAT3, HPR, HP, ITGAM,
FLG, FRZB, DHODH, CTSS, RUNX2, FCRL3, OSM, MATN1, CD86, LEP, PTH, IL32, CD19, ASPSCR1, MMP14, CREG1, CCR6, ALOX5, LTF, CD40LG, FGF2, SPP1, CARD17P, JAK2, IL15,
CXCL10, KNG1, CASP3, S100A8, SLC22A12, CAT, CXCL12, TRAF6, GUSB, NCF1, C5AR1, RPS19, SIK1, S100A9, TIMP2, CCR1, BMP7, PTPN12, NOS2, TF, CD5, AKT1, CTSB, MARK3, NOD2,
BGN, CXCR3, MMP8, PTPRD, IBSP, PSTPIP1, PLG, PADI2, ANXA5, HLA-DPB1, DKK1, S100A12, SLC22A4, UMOD, HLA-E, LTA, COL6A4P1, CILP, FCGR2A, SRMS, FCGR1A, ELANE, CXCL1, NFAT5, BEST1,
SP9, COL9A1, CCL20, JAK3, CCR2, NDUFB8, FASLG, STAT1, COL9A2, MAPK8, TSPO, DCN, PTPN11, NCF1C, C3, CCN6, OLIG3, MYD88, CTSG, IL22, VEGFA, HLA-DQA1, NAMPT, ITGAL, HAPLN1,
DDR2, INS, IL23R, TRAC, AGER, CD27, TRPV1, IRF5, B3GAT1, CD276, NR3C1, ATP12A, ATP4A, ADAM17, LCA10, GPX5, RETN, CR1, CP, ADAMTS1, GPX4, MRPL49, CD163, FCGR2B, GPX1,
CCL21, SELL, AFF3, ENPP1, VWF, CCL5, NGF, IHH, IL1R1, VDR, NELFCD, PLA2G2A, APOA1, GSTM2, CRH, ITGA4, SMUG1, LCTL, HSPG2, ABCG2, PLAU, HFE, COL1A1, SULT2A1, IL33,
TBX21, SERPINA2, IL23A, ACRV1, DECR1, HBA2, TIMP3, SOCS3, CXCL5, C1S, IFNG, CXCL13, TFRC, HRH2, KIR3DL2, PIP4K2C, CXCL9, IDO1, JAK1, FCGR3A, NDEL1, LOX, VIP, MSLNL, HSPA4,
CCL8, COL9A3, TLR3, CXCR2, LAX1, SMAD3, TRIM21, MICA, VCAN, SOST, CCL13, CCL4, SLC17A1, COL11A2, C1R, SEBOX, C5, FPR2, CFP, ACE, CCN2, CDH11, MMP25, FGF1, NCAM1,
PPARG, SELP, COL11A2P1, FCGR3B, MIR146A, PRKCQ, CASP8, F3, CXCR5, PRF1, COL11A1, DYNLT1, BTK, ADA, TGM4, MTHFR, PDCD1, IFNA1, TNC, TNFSF10, FSTL1, KIR3DL1, LPIN2, HLA-DMA, ADAMTS12,
TLR9, KIF5A, COL1A2, PTGER4, CD38, IGFBP3, PADI3, CD34, IGHV3-9, THY1, LRCH1, CARD8, CAST, MASP1, ITIH4, GAPDH, SP7, TNFAIP6, HARS1, SLC22A11, CA2, IGHV4-39, CTSD, F2RL1, NDUFA5,
LAP3, MBTPS1, AMBP, SLC2A6, CSF1R, MAF, ANXA1, PRPS1L1, ESR1, PLA2G10, SRC, MMP12, MMEL1, TP53, TGFB2, IL2RB, NPY, PARP1, REL, IGLV7-43, MMP7, TNFRSF14, ENO1, PTPN3, COG5,
TYK2, BSG, HAS1, PTHLH, CXCR1, H2AC20, H2AC18, H2AC19, CALCR, BCAN, IL18BP, GOT1, GLB1, IKBKB, PLA2G4A, GOT2, PSTPIP2, F2, LTBR, IFNGR1, TGFB3, SNRNP70, NLRP1, ADAMTS7, UGDH,
CCR7, KLRB1, HPX, CIITA, CLEC4A, CTSL, KIR2DL2, PTPN2, PRRC2A, IRAK1, MAZ, BAX, PRPS1, IL7, LCK, GGH, HIF1A, TNFRSF18, CD226, IL7R, ATIC, CXCL2, LUM, KIR2DL3, TNIP1,
ADAM12, CD55, CX3CL1, BLK, APCS, VIL1, TREM1, ESR2, P2RX7, HAS2, CXCR4, MAPK3, GPR22, SERPINA1, ANTXR2, FLT1, MBP, HNRNPA2B1, IVD, A1BG, ACP1, C4A, BMP5, TNFRSF25, PDE4A,
LTB4R, HMOX1, KLKB1, TRAPPC2, CCL19, CXCL16, DHFR, TACR1, RARRES2, PRL, CD200, FPGS, CD83, CD200R1, APRT, CD58, CHI3L2, MAP2K3, TLR7, HSPB7, TARS1, CX3CR1, RELA, TNFRSF21, CCR3,
SST, IL21, NME8, GNG8, ENPP2, KIR2DL1, KRT86, MAPK11, LRP5, MYRF, IGFBP5, OPRM1, TTR, CSN1S1, XYLT1, TYROBP, PADI1, CD1D, CREM, NOG, MCF2L, SMAD2, ARHGDIA, GZMB, THBS1,
COL18A1, PGF, DUS4L, HBA1, CXCL11, CNTN1, STAT6, PTPRC, F7, SIRT1, ICAM2, COL6A1, BTLA, APOH, HAMP, PPIA, GSR, CREB1, TAGAP, SLC11A1, MAPKAPK2, CTSC, CD244, BTNL2, APOB,
F9, CARMIL1, ADGRE5, AGFG2, ADAMTS14, MAPK9, CXCL6, HTRA1, HNRNPDL, KLF12, MGAM, IRF1, DEK, RELB, ITGA2, TNFRSF6B, SLC17A3, FUT4, ADAM15, SLC19A1, ITGB2, CCL18, TNFRSF12A, EDNRA, HNRNPC,
CALR, PLAA, IFNB1, TNFRSF13C, TNFRSF11A, TAPBP, CST3, SPTA1, NT5C, SUMO4, SERPINC1, BCL2L1, TXN, LHB, SOCS1, HLA-G, SPG7, LPA, SOX5, SLC25A32, ANGPT1, HSH2D, CD28, S100A4, IL34,
OLR1, SDC4, IL17RA, PCNA, BPI, HDAC9, GHRL, AHR, MMP19, MMP16, SLC16A9, PDYN, MIA, MTX1, PTGDS, GGT1, VTCN1, ETS1, MMP10, KLRK1, EGR1, ITGAV, HEBP1, DCSTAMP, ADAMTS16,
CYP2C9, GSTA4, TLR1, IL11, PLAT, MVK, OSCAR, DNTT, CASP9, CALM1, KRT36, C4B, TPMT, DIO2, ADORA3, PRDX5, NCOA1, KAT5, GADD45B, MGP, NT5E, ADAM8, CD22, MBL2, STEAP4,
NLRC4, EDA, DPP4, WNT3A, CSF1, CXCR6, IKBKE, B3GAT3, IL16, ADAD1, IL20RA, AOC3, GSTA1, IL1R2, GSTA3, SELENOS, RNASEH2A, GSTA2, PTGES2, BMP6, LGALS8, KLRD1, NFKB1, TNXB, TIMP4,
IGHV3-30, JAML, GATA3, ERAP2, CIAO1, SAA4, CORT, TNXA, TLR5, WDR11, LILRA2, PDCD5, FST, SERPINE1, MIR223, CDA, WAPL, ABCB1, PPBP, KLRC1, CD1C, NFKBIL1, LARS1, ITGA5, HMGB2,
SPHK2, PGRMC1, NR4A2, PER1, EIF2AK3, LGALS9, AIF1, NAA25, RORC, LGALS3, LILRA1, PGLYRP2, TMPO, CDR1, XDH, MED12, CCN1, B4GALT2, NOS3, SETD1A, ANKRD55, THBD, SFRP1, CCL4L1, TADA1,
TLR8, IL22RA1, SERPINH1, HLA-DQA2, PIK3CG, GLS, SUMF2, CRHR1, TSC22D3, MMP17, BMP4, SYVN1, HLA-DPA1, B4GALT6, SCARB1, B4GALT3, CALM3, CALM2, IRAK4, CENPB, ICAM3, BATF, FOLR2, CFD, AHSG,
BCO1, DNAH8, CYCS, LGALS1, PTH1R, SNAPC4, ADAMTS9, CCL7, GC, PPARA, CLU, DNASE2, IL6ST, NDUFS4, PPA1, PER2, VIPR1, PCLAF, AMIGO2, S1PR1, HPGD, IL20RB, SPARC, KDR, AIRE,
UBTF, ESAM, TAP1, ETS2, TYMS, SEMA3A, PDGFB, ANKLE2, IARS1, FAM111A, IL17RC, ZC3HC1, PRKCH, SPHK1, PSMA2, LILRB2, PRPS2, OR4F29, CCL4L2, EPHA4, VAT1, BCAP29, HSP90AA1, PNP, LCE3C,
MACIR, FCGRT, LCE3B, ANXA11, ADAM10, ASIC3, CISH, CCL3L1, NFKBIB, F12, WNT16, SOD3, HMGA2, IL10RA, CD36, TNFSF18, NOD1, TSKU, MTOR, TGM2, ANGPT2, ALDH16A1, KLK1, CHID1, MATN4,
SCARB2, SLC46A1, TG, SHPK, TES, NCR3, PRKN, GDF7, GPC4, TIRAP, CYP3A4, LAIR2, ADAMTS15, CFB, PPT1, CCN4, TRPA1, EPO, CHAD, MOG, LRPAP1, PON1, ARMC10, PLD4, TENT5D,
PHF19, CD52, MCM8, TYMP, WNT5A, CMKLR1, TRAF2, B3GNT1, PRELP, NOL3, TCHH, AMPD1, TRPV4, C1QA, MAP3K5, MARK2, GNL3, IL12RB1, AGPS, LILRA6, MMP28, GRN, CMA1, TBCE, PYCARD,
CHST2, CPN1, MTX2, GZMA, AICDA, IFIH1, LAMP3, MATK, CEACAM8, PIDD1, CLEC3B, CLCF1, NDUFB9, SRXN1, TARS2, KITLG, RAC3, CACNA1F, FBXO32, FGF18, LRP6, SOX6, ZFP36, HSPA8, PEPD,
CD247, RAC1, SDC3, CDCA4, RAN, TIMMDC1, CABIN1, SRY, FADD, SUMO1, NCOA2, CHST11, AARS1, LEF1, DPP7, CLEC16A, BMX, LAIR1, RUNX1, HLA-DQB1, DLL1, ICOS, SOD1, COG2, DPP8,
CCL22, OAT, IL18RAP, BANK1, MUC1, HRH4, ANPEP, HSPA1L, PF4, DEAF1, LTB, CXCL3, SLC17A5, SEMA3C, SERP1, KLRC2, COL3A1, TIE1, MCRIP2, RAG2, CLEC4E, MTX3, LILRB1, CSGALNACT1, CNR1,
XYLT2, GSN, CFL1, CD14, NFKBIE, GLS2, RSBN1, LILRA3, MICB, ADK, DR1, RELCH, IL4R, FBLL1, GGT2P, IL27RA, CFI, MIR346, JAM3, LEPR, WNT1, OR10T2, NDUFS7, C1QC, MRI1,
PER3, PPIG, FAM167A, CARD14, SLC22A8, FCRL4, CAMP, PHRF1, TGFBR1, PLOD2, OR10K2, LAPTM5, TIMD4, ITPA, PTMS, LECT2, IRF3, TBKBP1, AREG, TNFRSF13B, IGHV5-51, FCN1, CDR2, SH2D3C, ALPK1,
SETD2, CD53, IL5, TOP3A, ATF2, FAM3C, DPP9, RBPJ, SERPINA4, CYS1, TAF8, CD248, IZUMO1R, SHOX2, FICD, F2R, SIGIRR, RO60, COL5A1, SP1, PADI6, SERPINF2, MC3R, CLEC10A, C3AR1,
HSD11B1, B4GALT1, DCLK3, BMAL2, NOS1, ARG2, CD3D, SMAD7, MRC1, IL1RAP, FLNA, CSNK1A1L, LRTM2, ZNF470, ZNF391, ZNF155, SPP2, ASCC2, SCAF8, TMEM171, TRBV5-4, ZNF780B, SLPI, METAP2, SAPCD1,
HDC, CD209, CTSH, ZNF334, THNSL2, AIM2, FGFR1, PYDC1, GRM1, OR2Y1, ITIH1, FAM177A1, DNAJC14, CAPN2, MASP2, APPL1, CD70, NFKBIZ, SFTPD, ICOSLG, BMP2K, ADM, CASR, CD79B, FBL,
BIRC5, FANCB, VNN2, EDN1, MME, XBP1, HSPA5, MYDGF, ACP5, MARS2, ANGPTL4, HSPE1, ADAMTS8, TGFBR2, BCL6, ADORA1, EDIL3, APOL3, CYBB, IL17C, OR2B11, NAA11, CPB2, POSTN, CCRL2,
SIL1, VILL, AKAP8L, IGHV4-34, SPAM1, SF3B3, AOX1, RPAIN, CCND1, PRPSAP1, IGF1R, CD59, LGALS3BP, P2RX4, CANX, LAYN, SUGP1, BCL2, RIPK2, SLC2A5, TH, SERPING1, FBXL20, SAG, MTR,
DNAJA2, CD63, PTN, H3-3B, H3-3A, MXRA5, WDFY2, BMPR1A, BLTP1, IL26, ACTB, CR2, XCL1, PIK3C2A, CNMD, MCAM, ACTG1, NRP1, FGF7, ADAMTS17, MAP3K8, TKFC, TMEM154, SPCS1, AADACL3,
LOC102724852, NAT2, FZD5, LILRA5, GDA, RAG1, AVP, CLEC6A, ZNF658, ZNF658B, WWP2, SAAL1, GAST, UNC13D, CDK6, WNT10B, FCHSD2, LY96, MAPT, PPAT, ADRB2, FYN, ATF3, PROK2, RGS10,
DEFB103B, TRIM45, GSTM1, IL13, CRTAC1, ANXA2, HRAS, IGFBP2, JUND, S100A11, RNF2, ERV3-1, KLHL12, TRADD, IFI44, CNR2, MDK, H3-7, IL18R1, TNFSF4, CTPS1, IL12B, SLC9B2, CCL17, GART,
NR4A1, CLEC1B, UBE2L3, XCR1, SLAMF1, TGM1, SH3BP5, ZC3H12A, TCTA, HYAL1, SLA, TNFSF14, CYP1A2, REXO2, EMC3, GSDMB, HCST, DENND2C, LRRC8D, ZCCHC2, LYN, PGLYRP4, CPA6, TRIM38, GREM2,
CD6, MAPKAPK5, CD7, SERPINB1, KLHL27, DEFB4A, PRSS21, TAB2, AQP1, JMY, G6PD, THUMPD1, RHOT2, CLEC2B, SDC2, CD8A, SH3BP2, NARS1, RDH11, HAS3, AR, HTR3A, FBN1, CEBPB, FGFR2,
DNAJC15, PCSK6, SPPL2A, MN1, RC3H2, FOSL1, FBXL19, ADIPOR1, SIRPA, TNFRSF10A, HPGDS, SLC3A2, PDLIM7, PIK3CD, LILRP1, CCL23, CYGB, EFNA5, PARD3B, PAPSS2, ROR2, SIRT6, MICAL3, OR10K1, FURIN,
YIPF1, KLRC4, SMURF2, DOT1L, XIAP, DSG3, KIF21B, TOP1, FGD1, BCL2A1, IL3, CCDC85B, EPAS1, FKBP5, SNRPD1, EPSTI1, LTA4H, SNX9, APOE, TSPAN15, VWDE, B3GNT4, PMFBP1, CD300LB, UBE2K,
MAP2K6, HYLS1, JCHAIN, ATM, HSF4, OR10A4, NPSR1, PXK, CCR4, ADAM22, LAG3, RBBP9, CST4, FOXO3, SH2B3, SFTPA1, IGHA1, CILP2, FLT3, PLOD1, CELA2A, CREBBP, UNC93A, ADAMDEC1, PLA2G2D,
FZD2, CLEC4C, NGFR, CD5L, IGLV8-61, KCNN4, OR2H1, TNN, RALA, UGT1A3, RPS6KA5, BECN1, MAP4K3, PENK, PDZK1, BCL2L11, NTRK1, CA1, BCR, ARSL, OR2M3, ENPP3, WIPF2, SLC12A3, ACVR1,
GPANK1, BBX, ST7, RPF1, EGR3, ANO6, EHF, SZRD1, NLRP2, ANKLE1, CA10, TOLLIP, SLC26A11, SPSB1, NRK, P2RY11, PPAN-P2RY11, HIF3A, HIP1R, CLCNKB, PAX1, IL1RAPL2, SLC26A7, SPTAN1, SLC26A1,
SLC26A5, ZC3H12D, USP8, COL5A2, CLTC, LIF, MT4, SLC25A20, SLCO2A1, IRX2-DT, FBF1, DLX2, CYP26C1, PPARGC1B, PPM1A, F13B, MID2, TRAPPC4, BSND, ADGRE2, SERPINA5, MSX2, SHOX, KREMEN1, AQP3,
WNT2B, SLC34A1, SCGB1D1, PIN4, KCNK6, SPTLC1, MICALL2, SLC26A2, WDR20, AQP9, PLCB4, ROBO4, SLC12A1, PTDSS1, PRAMEF20, NELL1, HFM1, TUFT1, MED15, CLEC7A, CEMP1, P2RY2, NPRL3, CARD9, MEPE,
FCAMR, HDAC4, KANK4, MPP3, DAXX, GPSM3, TADA3, GNAI3, TUBA1A, SLC26A6, BMAL1, PMF1, AP3D1, DLX6, ADSL, URB2, PTER, SLC4A2, IMPACT, INHBC, ZBTB25, RPS8, OR2H2, DEFB103A, STK4,
GSAP, GFER, OLAH, FAM120A, RHOB, CHPF, FYRD1, FUT2, FBXO21, COL27A1, ZFAT, R3HDM2, SSC5D, HNF1B, F13A1, KRT9, TAS2R30, E2F2, SCAND3, LRRC3, MUL1, MOCOS, MOAP1, COL6A3, TMEM51,
MAP4K2, SH2D2A, BIN2, PRTFDC1, ECD, CYREN, COG6, HDAC11, ATP6V0A2, CLEC12A, G6PC1, TINAGL1, NDUFS3, TAS2R16, PTBP2, TIPIN, SLC26A3, RNASE2, CCL16, SUCLG2, HACL2, AGK, RPL23, CFDP1, RAB27A,
ROM1, SYTL5, PILRA, RBPJL, NT5M, SLC6A2, RILP, ACOD1, TMEM53, HNF4G, PRORP, SFRP4, TNRC6A, PRR4, PDIA3, GRIN2B, CR1L, SPANXN2, TMEM40, SPAG7, AKR7A2, GPR84, KPNA1, HEXD, KCNJ1,
F10, BLVRB, LPIN3, STRN, ADCK2, FLT3LG, RARS1, PSMA3, ARRDC3, ZMPSTE24, SLC35B2, CLCN7, RGMA, H2BC14, POLK, TRAF5, ENO2, UBE2Q2, PSMA6, ABCG8, SRCIN1, PI16, MS4A1, LPIN1, NLRP11,
PTBP1, NFU1, ADSS2, AXIN2, PGM1, AACS, TFF3, SLC22A9, NPHP1, IL31RA, DAGLB, ACSL1, FEZF1, JMJD1C, OR10R2, FEZF2, NLRP9, GNL1, SELENOO, TRPC4AP, VASP, SLC22A6, HES1, PRKG2, EXT1,
FCSK, SLC20A1, SELENOM, CPLX3, RET, TMX1, IER2, NPHP4, ACTG2, BLOC1S4, CDC7, SLC20A2, PUS1, CCT4, QPCT, OAF, CD93, TRIM46, FUCA2, LPAR1, SDF4, CCK, SMPD1, ITGA2B, MLLT1,
ACAA1, MRC2, STX11, LTBP2, PANX1, RXRA, SP6, SEMA6C, GDF10, GNGT1, SFMBT1, PRTG, APOL2, DBH, INA, NDUFA9, MFF, BAZ1B, MINK1, PQBP1, SENP6, IRF9, EXT2, PART1, CALCB,
UST, ADIPOR2, INHBB, CHSY1, POU2F3, SYT7, BRD3, A1CF, TMOD4, TCF7L1, IRAK3, PSMD7, COL15A1, IGLV6-57, ADAMTS13, KNL1, IFNE

Gene list: bone inflammation disease
A bone disease that results_in inflammation of the located_in bone. (Human Disease Ontology, DOID_3342)
